microRNA set: MIB2
Species: Homo sapiens
Database: miEAA, NPInter mature

microRNAs (12):
hsa-miR-127-5p, hsa-miR-136-3p, hsa-miR-3184-3p, hsa-miR-338-3p, hsa-miR-346, hsa-miR-34a-3p, hsa-miR-34c-5p, hsa-miR-423-5p, hsa-miR-449a, hsa-miR-449b-3p, hsa-miR-668-3p, hsa-miR-6884-5p
